# APEX2

Organism: Homo sapiens
Source: miEAA, miRTarBase mature

microRNAs (27):
hsa-miR-124-3p hsa-miR-150-5p hsa-miR-186-3p hsa-miR-302a-3p hsa-miR-302b-3p hsa-miR-302c-3p hsa-miR-302d-3p hsa-miR-302e hsa-miR-372-3p hsa-miR-373-3p hsa-miR-4438 hsa-miR-4731-5p hsa-miR-5089-5p hsa-miR-512-3p hsa-miR-520a-3p hsa-miR-520b-3p hsa-miR-520c-3p hsa-miR-520d-3p hsa-miR-520e-3p hsa-miR-5589-5p hsa-miR-619-5p hsa-miR-640 hsa-miR-6504-3p hsa-miR-6506-5p hsa-miR-6778-3p
hsa-miR-6787-3p hsa-miR-7151-3p
